Organism: Homo sapiens
Source: Orphanet rare diseases and associated genes

Associated genes (1):
- RPGR (retinitis pigmentosa GTPase regulator): disease-causing germline mutation(s), PMID:12920075 PMID:16055928

Disease: Primary ciliary dyskinesia-retinitis pigmentosa syndrome
Primary ciliary dyskinesia - retinitis pigmentosa is an X-linked ciliary dysfunction of both respiratory epithelium and photoreceptors of the retina leading to ocular disorders (mild night blindness, constriction of the visual field, and scotopic and photopic ERG responses reduced to 30-60%) associated with primary ciliary dyskinesia manifestations (chronic bronchorrhea with bronchiectasis and chronic sinusitis) and sensorineural hearing loss.
Identifier: ORPHA:247522
Parent terms: is a Rare disorder with progressive generalized retinal disorder as a major feature; is a Rare genetic respiratory disease; is a Rare pulmonary disease
